Organism: Homo sapiens
Source: Harmonizome dataset GO Biological Process Annotations 2023
Set type: biological process
Association: gene-biological process associations from curated gene annotations
Measurement: association by literature curation

Genes (13):
- APOB (apolipoprotein B)
- UNC119 (unc-119 lipid binding chaperone)
- ZDHHC17 (zDHHC palmitoyltransferase 17)
- MIA3 (MIA SH3 domain ER export factor 3)
- VMP1 (vacuole membrane protein 1)
- UNC119B (unc-119 lipid binding chaperone B)
- ZDHHC3 (zDHHC palmitoyltransferase 3)
- SURF4 (surfeit 4)
- CD36 (CD36 molecule (CD36 blood group))
- PRKCB (protein kinase C beta)
- PPARG (peroxisome proliferator activated receptor gamma)
- LRP1 (LDL receptor related protein 1)
- SAR1B (secretion associated Ras related GTPase 1B)

Gene list: lipoprotein localization
Any process in which a lipoprotein is transported to, or maintained in, a specific location. (Gene Ontology, GO_0044872)
Link: http://amigo.geneontology.org/amigo/term/GO_0044872
